Gene set: BronchialEpithelialCells
Species: Homo sapiens
Database: Harmonizome dataset BioGPS Human Cell Type and Tissue Gene Expression Profiles
Set type: cell type or tissue
Association: gene-cell type or tissue associations by differential expression of gene across cell types and tissues
Measurement: gene expression by microarray

High expression (1066):
ITGA2, ITGA6, LAMB3, SERPINB5, FLRT3, AP1S1, TP63, PTHLH, PIR, ITGB6, MRPL13, COL17A1, IL1A, WNT7A, PLGRKT, SERINC2, SLC6A15, IL20RB, MTFR1, S100A14, S100A16, PLAU, ESRP1, LRRC42, MET,
KRT17, KRT19, LAD1, FZD6, CLCA2, PORCN, ANXA3, CDCP1, HMGA2, AREG, RHOD, MICA, SNAI2, TXNDC17, MEAK7, SSH3, MDFI, UPP1, CORO2A, CYP27B1, TP53TG1, MYO1B, B3GNT5, FST, ANXA2P3,
S100A2, FERMT1, TRAF3IP2, C19orf33, CBLC, AVEN, GJB3, GJB2, GJB5, LAMC2, SOX15, NPM3, CDH3, TOM1L1, COL7A1, P2RY2, IRF6, PANX1, ULBP2, BAK1, FGFBP1, PNPLA4, GPR87, BRMS1, ANAPC10,
ANXA2P1, ANXA2P2, LAMA3, RAB38, TMEM40, DUSP7, RTTN, BNC1, MCHR2, SEMA3C, STN1, TGFA, NMD3, APTX, AMIGO2, DUSP14, PNLIPRP3, TENM2, CNIH4, LRRC8A, DCBLD2, SERPINB7, KLF7, MED21, AHNAK2,
SOWAHC, JAG1, INPP4B, PTGR1, ACOT9, DSE, TNFRSF12A, MARCHF5, CTTN, VEGFC, TMOD3, UBQLN1, EI24, LIMA1, MYOF, MPHOSPH6, ATG5, GSTO2, FLNB, FTSJ1, ITGA3, CFAP251, PLEK2, SIRT6, RAMAC,
URB1-DT, ZNF281, CSNK1A1, PARD3, SH2D3A, ARTN, ALDH1A3, TPBG, NT5E, FBXO28, SARS1, PHLDA1, YAP1, PTK7, SRP72, TWF1, COPG1, GFPT1, PLAA, IL18, DIMT1, BZW1, ELOC, RGS20, AAGAB,
MED24, HMGCR, SHC1, RYK, DUSP11, SLC16A1, SFN, ITGB4, CSNK2A1, CAV2, PRKCI, PYGB, MCU, METTL5, CAV1, STK17A, CELSR1, FOXD1, GALNT3, ERGIC2, ASB6, PSMD7, PEX11G, FAT1, DNAJA2,
CLP1, KYNU, CCNG2, KPNA1, EBNA1BP2, F11R, PSME3, UCHL3, POP4, PDCD5, MAN2A1, DNAJC7, FASTKD2, FDFT1, MNAT1, ADAM15, SEMA3A, PSMD13, ADK, NRBP1, PSMB5, TM7SF3, ATAD1, TRIAP1, PPP4R1,
NUDT2, COMMD10, F3, STT3A, RRAS2, SQLE, ETF1, NAA15, PSMD12, RABGGTA, RND3, NDUFAF1, NQO1, TREM2, TIPARP, GM2A, GALE, DKK1, SERPINB2, HMGB3, NT5DC2, MRPL17, KRT6B, KRT6A, PROCR,
HSD17B1, ERCC1, KRT16, GOLT1B, STARD4, FSTL3, ZBED2, MST1R, MMP10, SPDEF, TRIB3, HMGB3P1, SPHK1, S100A3, BMAL2, ZNF185, MICALL1, C1orf116, COL4A6, ACP6, RIT1, GSDME, CCND2, FXYD3, ALDH7A1,
DPP3, CSNK1G3, CARD10, NAA35, EMG1, EPRS1, KRT7, CPD, PLEC, GNA15, PTGFRN, UBE3C, GSK3B, ACBD6, DSG2, MED20, CLTB, SLC38A2, TRAPPC3, STAMBP, PERP, GSTP1, RRP15, ORMDL2, TUBB6,
AKR1C2, MLN, ETHE1, PTGS2, PELO, EGFR, PI4K2A, PPIE, MAK16, LAMTOR5, TMSB10, EIF2B2, MRPS7, JPT2, TIGAR, KCTD9, SUGCT, HSP90B1, RPL23, ITPA, TXNDC9, FOSL1, ASCC3, PEX2, SLC33A2,
FARS2, PREP, SLC9D1, RARS1, AKR1C1, NUDT5, HIF1A, ADAM9, LDLR, AGRN, TACSTD2, MSMO1, CDKN1A, YKT6, SMS, NARS2, VPS37A, MAPK13, GNAI3, DCUN1D5, GPR153, NOP10, SUMO1, PSMD10, TIMM17A,
SNX7, EIF2B4, HARS2, PRORP, TXN, PES1, MRPL27, DERA, GPC1, ANXA2, NSDHL, PTPRK, RNF7, GCLC, RAP2B, IGF2BP2, CCDC51, HMGCS1, THBS1, PTRH2, SCD, PRMT5, LURAP1L, YARS2, POLR2L,
ERMP1, RBM18, GPSM2, S100A10, FAF2, PKP2, EIF2S1, TP53I3, GMFB, TMBIM1, TRAPPC4, KCTD5, EREG, CSTA, BCL10, VLDLR, BCAR3, EXT2, TSPAN1, SDC1, FAT2, EPHA2, IGSF3, IL1B, DSC3,
FJX1, EHF, PHLDA2, KRT5, KRT14, ALOX15B, MMP1, IDI2-AS1, LIMK2, ELL2, RAB25, SPRR1B, CRCT1, DSG3, EPS8L2, UCK2, TLCD3A, ADORA2B, ZNF593, SLITRK6, SPRR1A, GALNT14, KLHL5, HSPA4, EHD2,
IER3, EIF4EBP1, RASSF9, SQOR, NET1, NTPCR, KCTD11, ARG2, VPS25, MAPKAP1, PPA2, PUDP, SRGAP1, GRPEL1, EMC8, LAMTOR3, MIPEP, SACK1A, SLC52A2, PPP1R14C, PGK1, GPN1, ZMPSTE24, TBX10, RBCK1,
ACAT2, PMEPA1, FBN2, PTPRF, SEC61G, TPD52L2, ELP4, PFDN2, CORO1C, YRDC, RBM7, AMMECR1, IARS2, SEPTIN10, TMEM267, NIPAL4, DEF8, ELOVL6, EXT1, FSCN1, RAB5C, MCTS1, SGPL1, NEDD8, RDH11,
PTS, LRP11, GOLGA5, MRS2, DNAJC10, FOXA1, MYL12B, VAMP3, PRPF4, HBS1L, CPNE3, ITGB1, ELOVL1, HBEGF, MRPL15, BRIX1, TRNAU1AP, PDLIM4, AIDA, GADD45A, PWP1, MRPL18, EHD4, COQ5, CDK7,
NUTF2, GTF2H5, SEC23B, PLS3, ENTPD3, ERLEC1, AFG3L2, RPP40, CAPN1, VRK2, UTP11, IRS1, YIPF5, RIN2, GID8, FKBP1A, NOP16, EMC1, NAPEPLD, DAD1, TOR1A, MFAP1, GTF2H1, SLC16A3, DHRS1,
PLK2, TOMM22, NXN, IL1RN, UMPS, SEMA4B, PRDX5, ZNHIT3, MRPS16, ANGPTL4, ADGRF4, GTF2E2, PSMB7, SLC35B2, PTK6, SRXN1, CSTB, PGM3, DSP, MTERF4, EFNA4, GPN2, HACD1, ALDH3A1, GPRC5A,
CXCL1, AP1M2, PKP1, ELMO3, NETO2, RAB32, SCEL, HOMER2, SRPX2, NDUFS1, AP2B1, PTPN3, SNAPC1, INHBA, MMP14, SPRR3, NUP37, AXL, PDCD10, MYO5A, GALNT7, BAG3, PIGF, MFN1, CDCA4,
RTCA, CHMP4C, GLTP, TAF12, COG5, NDUFA7, SEM1, MRPS10, PRKAG1, AKR1C3, CDC23, C14orf119, WDR18, HRAS, TVP23B, RPSA, GSR, EIF4E2, RHOC, NDUFS4, TFG, RAB4A, NME7, POLR2G, BICD2,
MPV17, POLR1C, DCTN5, CBY1, TINAGL1, AFG2B, ACOT13, PIP4K2C, TNFRSF10B, SEMA3F, CHRNB1, ARPC2, SMURF1, STRA13, MAIP1, MRPL19, TAX1BP3, ALCAM, SLC39A6, TFAP2A, RAB9A, MRPS35, LRRC59, CKAP4, SLC25A24,
PRKRA, KRT3, MCAT, CCT6A, DLAT, SRD5A1, OSBPL3, EMC6, GEMIN6, PDPN, IDI1, ARPC1A, TRIM32, GALK2, SLC38A5, DUSP6, SNRPG, RUVBL1, CA12, G3BP2, FOLR3, PSMA7, ACLY, ACBD3, VDAC2,
CRK, ME1, PPP2R2A, SEC23A, SPINT1, C8orf76, MAPK6, CYP51A1, SNRPE, CEBPG, SLC3A2, DCPH1, PA2G4, MRPL52, MRPL58, EIF6, GLB1, UXS1, DHDDS, FADS3, RAP1GDS1, UCHL5, CAPG, PLP2, PLEKHA1,
SIX2, NCK1, USP14, PRSS23, LYPLA2, GFM2, COMMD8, MANF, TMED2, GSPT1, PYGL, LDHA, SRR, PKP3, ITCH, CLDN7, INAVA, AKR1B10, CRABP2, TFPI2, P4HA2, KDELR1, LIPG, GPX2, FADD,
SLC9A2, HOMER3, C5orf15, JUP, TRIM29, GALNT1, FKBP10, ELOA, PDK1, SAR1A, TNFAIP1, HACD3, MT2A, NIT2, SMAGP, IER3IP1, A4GALT, SGCB, EBP, PPL, HACD2, CD44, SLC7A5, C5orf22, MPI,
RWDD2B, CSTF3, MREG, ITPR3, RALA, P4HA1, MED17, CAPN2, POTEKP, C11ORF48, CNIH1, GNPDA1, ASPH, UFD1, DUSP12, PXDN, LAMTOR2, KNOP1, CCNC, TNS4, ARHGEF5, TPRG1, TIMM10, MAL2, NLRP2,
SMNDC1, DHCR7, PSMA4, DDX47, ATP6V1G1, CLN5, DCLRE1B, MYO6, TRAM1, CYB5R1, CDC73, YME1L1, CARS1, SMYD3, SMG8, ZPR1, PHLDA3, SPTLC1, PSMD2, GOLGA1, CALU, SYPL1, HCCS, HSPA5, CTNNB1,
PSAT1, ARF4, NR2C2AP, STOML2, PLSCR3, TNFRSF21, MT1X, XPOT, COL4A5, RPRD1A, NDUFAF4, MFAP2, FOCAD, GMPPB, TPM4, STAP2, MRPS33, PSMB6, TARS1, CTDSPL, TGIF1, BACE2, DNASE1L1, NOC2L, CACUL1,
MPZL1, SPATS2L, SAR1B, MRPL24, METAP1, TMX1, RMDN1, SEC23IP, PRMT3, SAT1, ACTN1, MRPL22, CHCHD5, TMEM135, POLR3G, G0S2, HINT1, KYAT3, PUM3, GNPNAT1, TMED7, OSTM1, ECD, VANGL1, SF3B6,
EFEMP1, VTA1, GCLM, TAGLN2, SDHC, IFRD2, DMAC2, S100A6, LOXL2, RRP1B, KLK10, DCTD, HTATIP2, PSMD1, GSTO1, STRAP, SRRD, HYAL2, LYPD3, PALB2, ATP10D, WIPI1, FNTA, PLOD2, WDR3,
BAD, TNC, DYRK4, MPG, DUSP4, CCL20, CTSV, PRSS8, RAI14, RRP9, TMEM126B, HAUS4, RAC3, DUSP5, KDELR3, BRCC3, CHMP2B, RAB34, B4GALT2, STX8, NAE1, TUBA4B, ENO1, DERL1, PRPF40A,
HSF2BP, NUP205, SLC2A1, STAM, LGALS1, OXSM, LGR4, NRBF2, GTPBP4, WDR41, SPINT2, SERPINE1, TMEM41B, MTHFD1L, SPA17, LYPLA1, SAP30BP, RIOK2, SESN2, MRPS15, NRAS, ABCC1, VCP, P2RX7, ATOX1,
STK24, MOSPD1, MT1E, MINPP1, UBE2K, DPM1, ABCE1, SMAD2, TIMMDC1, RRAS, CHMP5, RPL27, TUFT1, TSPAN5, SNHG5, WDR43, MASP2, PSMA5, PXN, CAPN7, GRSF1, CRYBG1, CYB5B, SNRPA1, STX6,
POPDC3, COMMD1, MYC, PDXK, MFN2, LSM12, REEP4, RPF1, ARPC3, SLC35B1, RBM15B, LDHC, ACKR3, UTP6, PLXNA1, YWHAZ, MCFD2, SMU1, RAB11A, ENAH, EIF4E, EIF3I, CD151, DDIT4, COPB2,
CAP1, MRTO4, DDX21, S100A11, GMPPA, CRIM1, ERG28, SELENOS, GNG10, ACOT7, MTIF2, PSMD11, DDB2, KDM6A, MED6, TMED9, SLC20A2, SSR3, HNRNPC, RAB22A, MIEF1, CETN2, COPZ1, HSD11B1, SLC38A1,
UBE2G1, DGKA, DDA1, BLVRA, AGR2, BIK, RRP36, KRT15, BAIAP2L1, PRSS3, RETSAT, CTPS1, TUSC3, ADH5, JAG2, MRPL35, SNX6, CCNH, APEH, SERPINB13, NIFK, EBPL, MRPS12, SDC4, MOB4,
BFSP1, GNAI2, TCP1, ANXA7, DNAAF5, SCO1, NUPR1, BCS1L, TANC1, RBBP8, SCO2, TIMM23, CHMP3, SH3BGRL3, CTNNAL1, PLXNA2, CPOX, MMADHC, WDR12, SAMM50, API5, BFAR, TFAP2C, SLC75A1, CHPF2,
FGF22, UBE2H, PSMD14, MIR22HG, NOTCH1, DPM2, DCTPP1, CCND1, PEX7, GBE1, CASP3, S100A9, MTMR2, MYL12A, CDC123, MRPL3, YES1, ADGRA3, ASAP2, RSU1, SLC6A8, PDIA6, KGD4, LETM1, AMZ2,
UBE2A, DHCR24, INSIG1, LAMB1, DPAGT1, BHLHE40, UQCC2, ELK3, FANCE, SEC24B, TSPAN4, AP3S1, PDLIM1, TMEM45B, MTMR6, LSM4, SARNP, GEMIN7, PCK2, EOLA2, FADS2, HMOX2, FOXK2, KRT8, CKS1B,
THOC7, SLC25A5, PPIB, RRM1, TPD52L1, FKBP1B, NPC1, MAP3K7, DPM3, SC5D, TSPO, IQGAP1, LAMC1, LRRC41, TMED3, ZNF226

Low expression (531):
IGKV1-5, SECISBP2, PDCD1, IFFO1, MNT, GABPB1-IT1, CYP2J2, PDK2, HECTD4, AP5S1, MAZ, TNFSF12, MEPCE, SPN, RAD54L2, GCA, SYNRG, ASXL1, TCF7, ACAD10, NUMA1, ABCD4, GJC2, KCNMB1, KLHL24,
FLOT1, TXNIP, ZNF611, R3HDM2, TRIM52, FOXN3, DCAF8, PDE4C, LPIN2, PILRB, OASL, DPH2, STAT5B, PKD1, ZMIZ2, ID2, PBXIP1, CASC3, PAGR1, TAF15, CLCN7, FAM13B, AGO1, CTSF, PKD1P1,
HLA-DRB6, SLCO2B1, REPIN1, DBT, C6orf15, HPS4, DAPP1, S1PR1, ALDH5A1, CDH18, HAUS2, CASP9, HLA-DRB1, IP6K1, DELE1, SUGP2, SGSM2, SSBP3, NCOA2, FICD, TAOK1, ATF7IP2, GLYR1, TPSB2, RNF220,
FAM193B, ACKR1, NCAPH2, GIGYF2, DUSP2, TSC22D4, ATG14, NOX5, BICD1, RERE, IGLV2-23, SAFB2, ALMS1, PCF11, HOXC5, JUND, TMEM204, ORC6, ACAA2, FABP2, IRF8, ZBTB18, ZNF160, SLC35E1, THAP11,
KDM7A, STX2, GTF2H3, GSDMD, ZNF587, CTSO, TYROBP, HTT, USP6, TCF25, IFI6, ARHGEF6, EZH1, EIF1, UBTF, BTN3A1, ACBD4, FASTK, DNAJC4, NCOR1, KAT8, PRPF6, RSRP1, TTC28, SLC25A16,
PAQR6, CDX2, SPG7, ST3GAL2, SHFL, LOC100272216, MXD4, KAT5, SMARCC2, CHKB, OR1D2, CD79B, ALPK1, ARID5A, WFDC2, SYP, INKA2, MADD, TBC1D15, RFX5, IL16, GYPC, TMEM80, SETD1B, FBXW12,
FBXL14, LOC399491, PECAM1, CRY2, RNF144A, SH3BP5, PROS1, HLA-DPB1, CPSF7, EPN1, POGZ, FBH1, MTMR10, SLC38A10, EPM2AIP1, CRYBB2P1, BGN, USP34, SLC6A12, NCOA1, TMBIM4, ATXN7, CFAP410, USP21, TRAPPC14,
ITSN2, PRSS53, FOXH1, MAN2A2, CTRL, SLC30A3, ADGRB1, EPX, SMAP2, XRCC2, SH2B1, PIDD1, FCER1G, TMT1A, CBX6, DVL2, TRAPPC6A, PTBP2, SLC22A7, KPTN, CD74, TMUB2, ACTR1B, SYT11, EIF4A2,
FBRS, LRIG1, SLC12A9, LAT2, GSTM2, MCM3AP, KIDINS220, NCOR2, ZBTB39, C2orf68, TGFBRAP1, ACIN1, NKTR, TPPP, CDK5RAP3, CHKA, TRMT2A, CLDN5, KLK1, RECK, HLA-DMB, SIRPB1, RBM5, CD83, PTPN18,
CYP3A4, PLXND1, NEIL1, TNR, RANBP10, APOL2, FNBP1, SSTR4, SYNJ1, UVRAG, NCALD, ABTB1, DDX17, RABGAP1, GSTM1, SPACA1, ZNF331, ZMYM3, GP6, RMND5A, FCGRT, TRAF5, PBX2, GFOD3P, STRADA,
KRIT1, PNISR, ZBED1, PLXNC1, MAPK11, RPS15, ZNF592, PSD, CRTC3, UTP14C, SMARCA2, ZNF652, GIT1, TSC1, RAB11B, GRIK2, FBXO42, VPS39, PRADC1, FYN, KLF2, HAB1, GDPD5, ADD1, MZT2B,
RASGRP2, CIRSR, PSIP1, SFTPB, PNRC1, IKBKB, APOL3, NHLH1, GSE1, GATAD2B, EEIG1, CABIN1, ATP7A, MEF2D, FOXJ2, ERN2, TMX4, PMS2P1, LONP2, CRYM, POLR1B, FAM156A, ZNF189, GOLGA8H, DOK1,
VPS11, SYMPK, OGFR, TXNL4B, ACSL5, ITM2A, CREBBP, FLJ42627, ATP8B1, USP33, MAPRE2, KAT6B, PI4KB, BAZ2A, AKAP8, RARRES2, TACC1, LMF1, PTPN7, H6PD, TARBP1, BRD8, PRKCSH, ARHGEF2, RING1,
HSD17B11, MEF2A, CD37, AMPD2, LRCH4, DCLRE1C, ARMC6, FKSG49, CAPN10, ACADS, TPP2, ZSWIM8, SH2B2, C3orf18, NSUN5P1, SOD2, CHMP7, MCCC1, RANBP3, CCL22, HDAC7, XRCC1, ARHGEF17, GBF1, KAT6A,
SIT1, LUC7L, HSPB3, TIA1, PPM1B, GPSM3, TARP, CREBL2, RBL2, BTK, STAB1, APLNR, OPHN1, PCBP2, SNPH, WSB1, GGTLC2, GDAP1L1, AKAP9, KCNAB2, GTSE1, TNK2, RBM25, CHPT1, DPY19L2P2,
NOVA2, AIF1, ZDHHC17, IL11RA, HLA-DRA, USF2, UBE2L6, SPOP, IQCC, PHF1, USP48, ZNF428, F10, ENPP4, USPL1, KIAA0485, MPP1, PPT2, ATRX, PALM, STK40, VASH1, ZRSR2, NEK9, TPSAB1,
DOHH, BACH2, LMO2, IFNAR2, PCGF3, MAP7D3, LINC00574, PAXBP1, RBM38, DMTF1, GSTT1, CORO2B, GNL1, CBX7, BST2, SECISBP2L, PHC1, MED29, PPP6R2, EXD3, SUN2, PELP1, MTHFS, PRX, GATA2,
ZHX2, EMILIN1, SNX10, LSP1, CCDC9, FNDC8, EIF4EBP2, UBL3, SLF2, SPTBN4, FCGBP, FNBP4, TOPBP1, SFTPC, RASA4, CIC, ABCB9, ZNF721, PRR11, GABARAP, CMTR1, IL3RA, CSAD, NACA4P, CA8,
VAMP2, POLG2, CREB3L3, PRRC2A, PDE4B, ATP9B, GADD45B, PLEKHJ1, H2BC13, TPCN1, VAX2, SPOCK2, EXO1, RAI2, CD93, TCF4, SOHLH2, CACNA2D2, RAMP1, KCNJ5, BRD3, HLA-DPA1, C1orf198, FURIN, AFTPH,
PIAS1, ZER1, ZNF767P, ANKRD10, RNF146, BRD9, DNASE2, CDKN1B, A2M, CHCHD7, RBM4, FAM53B, SCAMP2, COX15, IPO9, PARP6, ACADVL, PRKACA, XYLT1, POLDIP3, INPP5E, ITPKB, KDM2A, SF3A1, LTBP3,
ITIH5, DEPP1, MSL1, EFCAB14, TRIM26, LIMS2, PRUNE1, PDGFRB, RNF38, PQBP1, GRK3, MUM1, SMAD6, MLH3, MZF1, N4BP3, CDH17, RAB11FIP2, TRIB2, TSPYL5, RXRB, GRK6, CX3CR1, CD79A, MAP3K5,
JADE1, PKIG, AARS2, IQSEC1, FGFR1, TERF1
